APC membrane recruitment proteins (AMER)
Homo sapiens, HGNC gene groups

References: PMID:20843316.

Identifier: HGNC group 2002

Members (3):
- AMER3 (APC membrane recruitment protein 3)
- AMER1 (APC membrane recruitment protein 1)
- AMER2 (APC membrane recruitment protein 2)
